Organism: Mus musculus
Source: miEAA, GO Annotations mature

microRNAs (2):
mmu-miR-128-3p, mmu-miR-148a-3p

microRNA set: lipid homeostasis (GO:0055088)
